Organism: Mus musculus
Source: miEAA, GO Annotations indirect mature

microRNAs (35):
mmu-let-7b-5p mmu-miR-10a-5p mmu-miR-10b-5p mmu-miR-1195 mmu-miR-148a-3p mmu-miR-148b-3p mmu-miR-152-3p mmu-miR-1960 mmu-miR-203-3p mmu-miR-208a-5p mmu-miR-290a-5p mmu-miR-292a-5p mmu-miR-3072-3p mmu-miR-3082-5p mmu-miR-3089-5p mmu-miR-3097-3p mmu-miR-329-3p mmu-miR-339-5p mmu-miR-343 mmu-miR-3473c mmu-miR-3473d mmu-miR-362-3p mmu-miR-384-3p mmu-miR-425-5p mmu-miR-466g
mmu-miR-466q mmu-miR-467f mmu-miR-665-3p mmu-miR-669m-3p mmu-miR-674-5p mmu-miR-694 mmu-miR-706 mmu-miR-712-5p mmu-miR-717 mmu-miR-804

microRNA set: negative regulation of tumor necrosis factor-mediated signaling pathway (GO:0010804)
